# 2'-deoxyribonucleoside catabolic process

Organism: Sus scrofa
Source: Gene Ontology annotations
Aspect: biological process
Evidence codes: IBA biological aspect of ancestor; IEA electronic annotation

The chemical reactions and pathways resulting in the breakdown of any one of a family of organic molecules consisting of a purine or pyrimidine base covalently bonded to a sugar deoxyribose (a deoxyribonucleoside).

Genes annotated directly (1):
- DERA (deoxyribose-phosphate aldolase): involved in, IBA; IEA

Further genes annotated to more specific terms (4):
CDA, GDA, URAD, XDH

Identifier: GO:0046121
Synonyms: deoxyribonucleoside breakdown; deoxyribonucleoside catabolic process; deoxyribonucleoside catabolism; deoxyribonucleoside degradation
Parent terms: is a 2'-deoxyribonucleoside metabolic process; is a nucleoside catabolic process
Child terms with annotated genes: deoxyinosine catabolic process (2); deoxyadenosine catabolic process (2); deoxyguanosine catabolic process (3); pyrimidine deoxyribonucleoside catabolic process (1)
